Organism: Homo sapiens
Source: KEA3, ARCHS4.coexp library
Content: genes co-expressed with the kinase across public RNA-seq samples

Co-expressed genes (300):
ABAT ABI2 ACSBG2 ACSL6 ADAM11 ADAM22 ADAM23 ADCY1 ADGRB2 ADGRB3 AGAP1 AK5 AKAP11 AKAP6 AKT3 AMPH ANK2 ANKS1B APBA1 APBB1 APC APLP1 ARHGAP21 ARHGEF4 ARHGEF9
ARNT2 ASPNAT ATCAY ATL1 ATP1A3 ATP2B2 ATP2B3 ATP8A2 ATP9A ATRNL1 B3GAT1 BEX1 BRSK1 BRSK2 BSN BTBD8 CA11 CACNB4 CACNG3 CADM2 CADM3 CALM1 CAMK1D CAMK2A CAMK2B
CAMK2N1 CAMKV CAMSAP2 CAMTA1 CCDC88A CDK5R1 CEND1 CHD5 CHL1 CHN1 CHST1 CLASP2 CLCN4 CLIP3 CLVS2 CNKSR2 CNTN1 CPLX1 CPLX2 CREG2 CSRNP3 CTNNA2 CTNND2 DCLK1 DIRAS2
DLG2 DLG4 DLGAP1 DNAJC6 DNM1 DNM3 DOCK3 DOK6 DYNC1I1 ELAVL3 ELMOD1 ENO2 ERC2 FAIM2 FAM131B FBXL16 FRMPD4 FRRS1L FSCB FUT9 FXYD6 GABBR1 GABBR2 GABRA4 GABRD
GABRG2 GAS7 GDI1 GNAO1 GNG3 GPR158 GRIA4 GRIN1 GRIN2A GRIN2B GRM5 HABP4 HPCA HPCAL4 HS6ST3 HSPA12A HSPA4L IDS IQSEC3 JPH4 KALRN KCNA1 KCNA2 KCNC2 KCNJ4
KCNJ9 KCNQ2 KCNT1 KCTD16 KIAA0513 KIAA1549L KIF1A KIF1B KIF21A KIF3A KIF3C KIF5A KIF5C KNDC1 LGI3 LONRF2 LRP1B LSAMP LYNX1 MAGEE1 MAGI2 MAGI3 MAP1A MAP1B MAP2
MAPK10 MAPK8IP1 MAPK8IP2 MAPT MBP MGAT5B MICU3 MOBP MPPED1 MTURN MYO5A MYT1L NALCN NAP1L2 NAP1L3 NAP1L5 NAPB NBEA NCAM1 NCDN NCS1 NDFIP1 NDRG4 NGEF NMNAT2
NPTXR NRCAM NRXN2 NRXN3 NSF NSG2 NTM NTRK3 NYAP1 OLFM1 OPCML OXR1 PACSIN1 PAFAH1B1 PAK3 PCLO PEX5L PGBD5 PGM2L1 PHF24 PHYHIP PIANP PJA2 PLCB1 PNMA2
PNMA8A PNMA8B PPFIA2 PPP1R9A PPP2R2B PPP2R2C PREPL PRKAR1B PRKCB PRKCG PRRT2 PSD PSD3 PTPN5 PTPRD RAB3A RAB3C RAB6B RAPGEF4 RAPGEF5 RASGRF1 RBFOX1 RBFOX3 RGS22 RGS7BP
RIMS1 RIMS3 RNF112 RNF157 RPH3A RTN1 RTN3 RTN4 RUFY3 RUNDC3A SCAMP5 SCN2A SCN2B SCN3B SCN8A SEPTIN3 SERINC1 SERPINI1 SGIP1 SH3GL2 SH3GL3 SHC3 SHTN1 SLC12A5 SLC17A7
SLC4A10 SLC6A17 SLC8A2 SMCP SMIM10L2A SMKR1 SNAP25 SNAP91 SNCB SNPH SPTAN1 SPTBN2 SPTBN4 SRCIN1 ST8SIA3 STMN3 STOX2 STX1B STXBP1 SULT4A1 SV2A SV2B SYN1 SYN2 SYNGR1
SYP SYT1 SYT11 TAFA5 TCEAL2 TCEAL6 TCP11 TMEM130 TMEM151A TMEM151B TMEM59L TMOD2 TPD52L3 TPPP TRIM2 TSSK2 TTBK2 TTC3 TTLL7 UBQLN3 UNC13A UNC5A VAMP2 VSNL1 ZNF365

Kinase: SRPK2 (SRSF protein kinase 2)
